microRNA set: anaphase-promoting complex-dependent catabolic process (GO:0031145)
Species: Homo sapiens
Database: miEAA, GO Annotations indirect mature

microRNAs (368):
hsa-miR-4756-5p, hsa-miR-370-3p, hsa-miR-106b-5p, hsa-miR-1225-3p, hsa-miR-1265, hsa-miR-4311, hsa-miR-6811-3p, hsa-miR-7152-5p, hsa-miR-130b-3p, hsa-miR-188-5p, hsa-miR-4470, hsa-miR-519d-3p, hsa-miR-491-3p, hsa-miR-5196-3p, hsa-miR-302a-3p, hsa-miR-744-5p, hsa-miR-6086, hsa-let-7f-1-3p, hsa-miR-623, hsa-miR-4755-5p, hsa-miR-23b-3p, hsa-miR-4773, hsa-miR-449a, hsa-miR-4720-5p, hsa-miR-26b-5p,
hsa-miR-372-5p, hsa-miR-520a-3p, hsa-miR-6512-3p, hsa-miR-3529-3p, hsa-miR-484, hsa-miR-605-5p, hsa-miR-6510-5p, hsa-miR-130a-3p, hsa-miR-6797-5p, hsa-miR-6893-3p, hsa-miR-548ac, hsa-miR-3177-5p, hsa-miR-3148, hsa-miR-372-3p, hsa-miR-365a-3p, hsa-miR-6515-5p, hsa-miR-3667-5p, hsa-miR-605-3p, hsa-miR-606, hsa-miR-548ah-3p, hsa-miR-145-3p, hsa-miR-4793-5p, hsa-miR-16-5p, hsa-miR-218-5p, hsa-miR-940,
hsa-miR-5197-3p, hsa-miR-4436b-3p, hsa-miR-519c-3p, hsa-miR-1248, hsa-miR-548ap-3p, hsa-miR-10a-3p, hsa-miR-4451, hsa-let-7b-5p, hsa-miR-6837-5p, hsa-miR-3612, hsa-miR-23b-5p, hsa-miR-4319, hsa-miR-515-5p, hsa-miR-98-3p, hsa-miR-3180-5p, hsa-miR-92a-1-5p, hsa-miR-32-5p, hsa-miR-1825, hsa-miR-3128, hsa-miR-1233-3p, hsa-miR-3663-3p, hsa-miR-4279, hsa-miR-6771-3p, hsa-miR-6735-5p, hsa-miR-548s,
hsa-miR-1237-3p, hsa-miR-6745, hsa-miR-6849-3p, hsa-miR-6855-5p, hsa-miR-98-5p, hsa-miR-4328, hsa-miR-4711-5p, hsa-miR-373-5p, hsa-miR-4739, hsa-miR-4715-3p, hsa-miR-3190-5p, hsa-miR-373-3p, hsa-miR-92b-3p, hsa-miR-4282, hsa-miR-34c-5p, hsa-miR-4432, hsa-miR-1266-5p, hsa-miR-497-3p, hsa-miR-338-3p, hsa-miR-6072, hsa-miR-140-3p, hsa-miR-6879-5p, hsa-miR-6812-5p, hsa-miR-941, hsa-miR-1253,
hsa-miR-6891-3p, hsa-miR-3065-5p, hsa-miR-520c-3p, hsa-miR-183-3p, hsa-miR-149-5p, hsa-miR-301a-3p, hsa-miR-6814-5p, hsa-miR-4275, hsa-miR-15b-5p, hsa-miR-4421, hsa-let-7a-3p, hsa-miR-15a-5p, hsa-miR-488-3p, hsa-miR-3714, hsa-miR-7848-3p, hsa-miR-6807-5p, hsa-miR-5699-3p, hsa-miR-631, hsa-miR-381-3p, hsa-miR-5583-3p, hsa-miR-4768-3p, hsa-miR-6720-5p, hsa-miR-3613-3p, hsa-miR-29b-3p, hsa-miR-296-3p,
hsa-miR-4799-3p, hsa-miR-125a-5p, hsa-miR-4632-5p, hsa-miR-4728-5p, hsa-miR-30a-5p, hsa-miR-548u, hsa-miR-5701, hsa-miR-339-5p, hsa-miR-3155a, hsa-miR-424-5p, hsa-miR-371b-3p, hsa-miR-548aj-3p, hsa-miR-92a-3p, hsa-miR-214-3p, hsa-miR-302c-3p, hsa-miR-761, hsa-miR-3126-3p, hsa-miR-23a-5p, hsa-miR-615-3p, hsa-miR-340-3p, hsa-miR-541-3p, hsa-miR-26b-3p, hsa-miR-519e-5p, hsa-miR-300, hsa-miR-4763-3p,
hsa-miR-324-5p, hsa-miR-222-3p, hsa-miR-193b-3p, hsa-miR-4524a-5p, hsa-miR-3917, hsa-miR-3190-3p, hsa-miR-4524b-5p, hsa-miR-548h-3p, hsa-miR-371a-5p, hsa-miR-218-2-3p, hsa-miR-186-3p, hsa-miR-3173-3p, hsa-miR-670-5p, hsa-miR-6832-3p, hsa-miR-3619-5p, hsa-miR-3666, hsa-miR-454-3p, hsa-miR-548v, hsa-miR-4477a, hsa-miR-6133, hsa-miR-204-5p, hsa-miR-4733-5p, hsa-miR-4310, hsa-miR-4452, hsa-miR-27a-3p,
hsa-miR-363-5p, hsa-miR-5006-3p, hsa-miR-4443, hsa-miR-6129, hsa-miR-548ae-3p, hsa-miR-99a-5p, hsa-miR-5681a, hsa-miR-520e-3p, hsa-miR-510-3p, hsa-miR-18a-3p, hsa-miR-377-5p, hsa-miR-4313, hsa-miR-6766-5p, hsa-miR-3938, hsa-miR-4685-3p, hsa-miR-548am-3p, hsa-miR-6514-3p, hsa-miR-766-3p, hsa-miR-211-5p, hsa-miR-4635, hsa-miR-6730-5p, hsa-miR-4684-5p, hsa-miR-3155b, hsa-miR-4696, hsa-miR-214-5p,
hsa-miR-584-3p, hsa-miR-379-5p, hsa-miR-548j-3p, hsa-miR-591, hsa-miR-301b-3p, hsa-miR-6823-5p, hsa-miR-1266-3p, hsa-miR-3176, hsa-miR-3120-3p, hsa-miR-7161-5p, hsa-miR-93-5p, hsa-miR-3529-5p, hsa-miR-580-5p, hsa-miR-223-3p, hsa-miR-20b-5p, hsa-miR-371b-5p, hsa-miR-10b-5p, hsa-miR-302e, hsa-miR-650, hsa-miR-10a-5p, hsa-miR-767-5p, hsa-miR-196a-5p, hsa-miR-646, hsa-miR-221-3p, hsa-miR-6130,
hsa-miR-497-5p, hsa-miR-6868-3p, hsa-miR-548aq-3p, hsa-miR-3170, hsa-miR-548d-3p, hsa-miR-124-3p, hsa-miR-187-5p, hsa-miR-383-3p, hsa-miR-6734-3p, hsa-miR-6891-5p, hsa-miR-6756-5p, hsa-miR-3664-3p, hsa-miR-4477b, hsa-miR-6769a-5p, hsa-miR-5572, hsa-miR-4650-3p, hsa-miR-6827-3p, hsa-miR-345-3p, hsa-miR-17-5p, hsa-miR-34a-5p, hsa-miR-519d-5p, hsa-miR-7977, hsa-miR-6847-3p, hsa-miR-7856-5p, hsa-miR-6769b-5p,
hsa-miR-149-3p, hsa-miR-4777-5p, hsa-miR-6742-5p, hsa-miR-3074-5p, hsa-miR-7157-5p, hsa-miR-8073, hsa-miR-100-5p, hsa-miR-4284, hsa-miR-1343-3p, hsa-miR-32-3p, hsa-miR-29c-3p, hsa-miR-1249-5p, hsa-miR-335-5p, hsa-miR-4639-5p, hsa-miR-29a-3p, hsa-miR-5579-5p, hsa-miR-548c-3p, hsa-miR-519b-3p, hsa-miR-302d-3p, hsa-miR-539-5p, hsa-miR-4764-5p, hsa-miR-6737-5p, hsa-miR-192-5p, hsa-miR-215-5p, hsa-miR-6808-5p,
hsa-miR-654-5p, hsa-miR-548aa, hsa-miR-4533, hsa-miR-195-5p, hsa-miR-3922-3p, hsa-miR-4524a-3p, hsa-miR-520b-3p, hsa-miR-548x-3p, hsa-miR-6893-5p, hsa-miR-5186, hsa-miR-5695, hsa-miR-671-5p, hsa-miR-6783-3p, hsa-miR-6504-5p, hsa-miR-93-3p, hsa-miR-302b-3p, hsa-miR-7843-5p, hsa-let-7b-3p, hsa-miR-4666a-3p, hsa-miR-18a-5p, hsa-miR-4685-5p, hsa-miR-502-3p, hsa-miR-4518, hsa-miR-1283, hsa-miR-320a-3p,
hsa-miR-4732-3p, hsa-miR-615-5p, hsa-miR-6883-5p, hsa-miR-590-3p, hsa-miR-155-5p, hsa-miR-4428, hsa-miR-548z, hsa-miR-29b-2-5p, hsa-miR-451b, hsa-miR-203a-3p, hsa-miR-221-5p, hsa-miR-944, hsa-miR-571, hsa-miR-6127, hsa-miR-501-3p, hsa-miR-1321, hsa-miR-3926, hsa-miR-1207-5p, hsa-miR-4530, hsa-miR-511-3p, hsa-miR-4705, hsa-miR-3616-3p, hsa-miR-24-3p, hsa-miR-5588-5p, hsa-miR-548t-3p,
hsa-miR-449b-5p, hsa-miR-520d-3p, hsa-miR-6785-5p, hsa-miR-3064-5p, hsa-miR-6838-5p, hsa-miR-1293, hsa-miR-4797-5p, hsa-miR-6768-3p, hsa-miR-4777-3p, hsa-miR-4468, hsa-miR-3124-3p, hsa-miR-4725-5p, hsa-miR-4510, hsa-miR-4721, hsa-miR-125b-5p, hsa-miR-1227-3p, hsa-miR-4324, hsa-miR-3925-3p, hsa-miR-519a-3p, hsa-miR-92a-2-5p, hsa-miR-3613-5p, hsa-miR-548bb-3p, hsa-miR-4287, hsa-miR-4483, hsa-miR-1976,
hsa-miR-6748-5p, hsa-miR-3202, hsa-miR-4536-5p, hsa-miR-1303, hsa-miR-616-5p, hsa-miR-4277, hsa-miR-7704, hsa-miR-6819-5p, hsa-miR-340-5p, hsa-miR-365b-3p, hsa-miR-5692a, hsa-miR-4295, hsa-miR-4668-3p, hsa-miR-6868-5p, hsa-miR-486-5p, hsa-miR-1226-5p, hsa-miR-20a-5p, hsa-miR-503-5p
